Phenotype: abnormal luteinizing hormone level
Species: Mus musculus
Database: Mouse Genome Informatics, Mammalian Phenotype annotations of single-gene genotypes
Description: aberrant levels in the bloodstream of LH, the hormone that regulates steroid production by the interstitial cells of the testis and the ovary
Identifier: MP:0003969
Synonyms: abnormal ICSH level; abnormal interstitial cell-stimulating hormone level; abnormal LH level; abnormal luteinising hormone level; abnormal lutropin level
Parent terms: is a abnormal pituitary hormone level
Child terms with annotated genes: decreased luteinizing hormone level (33); increased luteinizing hormone level (40)

Genes whose perturbation gives this phenotype (2):
- Clock (clock circadian regulator): Clock<m1Jt>/Clock<m1Jt> PMID:15296754
- Gnrhr (gonadotropin releasing hormone receptor): Gnrhr<tm1(GNRHR1)Xen>/Gnrhr<tm1(GNRHR1)Xen> PMID:23632635

Further genes annotated to more specific terms (65):
- Tacr2 (tachykinin receptor 2)
- Ar (androgen receptor)
- Pcyt1b (phosphate cytidylyltransferase 1, choline, beta isoform)
- Npc1 (NPC intracellular cholesterol transporter 1)
- Vdr (vitamin D (1,25-dihydroxyvitamin D3) receptor)
- Kiss1r (KISS1 receptor)
- Hsd17b3 (hydroxysteroid (17-beta) dehydrogenase 3)
- Ptgs2 (prostaglandin-endoperoxide synthase 2)
- Sox2 (SRY (sex determining region Y)-box 2)
- Prl (prolactin)
- Sod1 (superoxide dismutase 1, soluble)
- Prop1 (paired like homeodomain factor 1)
- Ghr (growth hormone receptor)
- Irs2 (insulin receptor substrate 2)
- Tnfaip3 (tumor necrosis factor, alpha-induced protein 3)
- Nos1 (nitric oxide synthase 1, neuronal)
- Mirc33
- Mrc1 (mannose receptor, C type 1)
- Otx2 (orthodenticle homeobox 2)
- Sirt1 (sirtuin 1)
- Foxn1 (forkhead box N1)
- Mkrn3 (makorin, ring finger protein, 3)
- Nupr1 (nuclear protein transcription regulator 1)
- Dhh (desert hedgehog)
- Chd7 (chromodomain helicase DNA binding protein 7)
- Pgr (progesterone receptor)
- Gabbr1 (gamma-aminobutyric acid type B receptor subunit 1)
- Esr1 (estrogen receptor 1 (alpha))
- Fshr (follicle stimulating hormone receptor)
- Nr1h3 (nuclear receptor subfamily 1, group H, member 3)
- Zglp1 (zinc finger, GATA-like protein 1)
- Agpat1 (1-acylglycerol-3-phosphate O-acyltransferase 1)
- Fancf (Fanconi anemia, complementation group F)
- Chst8 (carbohydrate sulfotransferase 8)
- Insm1 (insulinoma-associated 1)
- Lats1 (large tumor suppressor)
- Pitx2 (paired-like homeodomain transcription factor 2)
- Guf1 (GUF1 homolog, GTPase)
- Gabrb1 (gamma-aminobutyric acid type A receptor subunit beta 1)
- Lhx3 (LIM homeobox protein 3)
- Npepps (aminopeptidase puromycin sensitive)
- Foxo3 (forkhead box O3)
- Cga (glycoprotein hormones, alpha subunit)
- Npffr1 (neuropeptide FF receptor 1)
- Mir505 (microRNA 505)
- Crtc1 (CREB regulated transcription coactivator 1)
- Csnk1g2 (casein kinase 1, gamma 2)
- Prl3c1 (prolactin family 3, subfamily c, member 1)
- Hsd17b1 (hydroxysteroid (17-beta) dehydrogenase 1)
- repro19
- Trim37 (tripartite motif-containing 37)
- Bmyc (brain expressed myelocytomatosis oncogene)
- Afp (alpha fetoprotein)
- Adra1b (adrenergic receptor, alpha 1b)
- Kit (Kit proto-oncogene receptor tyrosine kinase)
- Kiss1 (KiSS-1 metastasis-suppressor)
- Lhcgr (luteinizing hormone/choriogonadotropin receptor)
- Gnrh1 (gonadotropin releasing hormone 1)
- Gdf9 (growth differentiation factor 9)
- Esr2 (estrogen receptor 2 (beta))
- Fshb (follicle stimulating hormone beta)
- Cyp19a1 (cytochrome P450, family 19, subfamily a, polypeptide 1)
- Tmco1 (transmembrane and coiled-coil domains 1)
- Egr1 (early growth response 1)
- Usp26 (ubiquitin specific peptidase 26)
